GOBP_OMEGA_HYDROXYLASE_P450_PATHWAY
Mus musculus, MSigDB 2026.2.Mm, GO biological process

omega-hydroxylase P450 pathway

Exact source: GO:0097267

Members (7):
Ahr Cyp2u1 Cyp4a12a Cyp4a12b Cyp4f14 Cyp4f15 Cyp4f18
